SCHEMBL1348643
Homo sapiens, Probes & Drugs

Targets (11):
- FFP: biochemical pActivity 4.05
- KDM4E (lysine demethylase 4E): biochemical pActivity 4.65
- KMT2A (lysine methyltransferase 2A): biochemical pActivity 4.85
- MAPK1 (mitogen-activated protein kinase 1): biochemical pActivity 4.4
- MAPT (microtubule associated protein tau): biochemical pActivity 5.38
- MEN1 (menin 1): biochemical pActivity 4.85
- PHKA2 (phosphorylase kinase regulatory subunit alpha 2): biochemical pActivity 4.95
- RAB9A (RAB9A, member RAS oncogene family): biochemical pActivity 7.05
- RORC (RAR related orphan receptor C): biochemical pActivity 5.48
- RXFP1 (relaxin family peptide receptor 1): biochemical pActivity 4.55
- TGR: biochemical pActivity 4.3
